Set: dok1
Organism: Homo sapiens
Source: Harmonizome dataset GeneRIF Biological Term Annotations
Set type: biological term
Association: gene-biological term associations from literature-supported statements describing functions of genes
Measurement: association by literature curation
docking protein 1, 62kDa (downstream of tyrosine kinase 1). The protein encoded by this gene is part of a signal transduction pathway downstream of receptor tyrosine kinases. The encoded protein is a scaffold protein that helps form a platform for the assembly of multiprotein signaling complexes. Two transcript variants encoding different isoforms have been found for this gene. [provided by RefSeq, Oct 2010] (NCBI Entrez Gene Database, 1796)

Genes (18):
CAV1, CBLL1, CD200R1, CDH1, CXCL12, DOK1, DOK2, DOK6, E2F1, GRB2, INPP5D, ITGA2, ITGB3, KIT, PTK6, PTPRC, RET, TLN1
